# PMC6843432 F4

Organism: Homo sapiens
Source: Enrichr library PFOCR Pathways 2023
Set type: genes read from a pathway figure of a published paper
Resource: https://pfocr.wikipathways.org/

Genes (10):
XDH, NOX4, RUNX2, NOX1, CASP3, BMP6, TRAF6, BMP4, BMP2, ALPL

Study: PMC6843432
